GO term: carnosine N-methyltransferase activity
Species: Sus scrofa
Database: Gene Ontology annotations
Description: Catalysis of the reaction: S-adenosyl-L-methionine + carnosine = S-adenosyl-L-homocysteine + anserine + H+.
Identifier: GO:0030735
Parent terms: is a S-adenosylmethionine-dependent methyltransferase activity
Aspect: molecular function
Evidence codes: IBA biological aspect of ancestor; IEA electronic annotation

Genes annotated directly (1):
- CARNMT1 (carnosine N-methyltransferase 1): enables, IEA; IBA
